misspliced LRP5 mutants have enhanced beta-catenin-dependent signaling
Homo sapiens, Harmonizome dataset Reactome Pathways 2014

Link: http://www.reactome.org/PathwayBrowser/#/R-HSA-5339717
Set type: pathway

Genes (190):
XIAP, WNT9A, TCF7L2, H2BC17, RBX1, RSPO3, CSNK2A2, UBC, PSMD1, CHD8, DVL3, H2BC14, RBBP5, PPP2R5B, TCF7, H3C15, H2AX, KAT5, FZD8, XPO1, DKK1, H2BC5, H3-3A, KREMEN1, PPP2R5C,
H2AC18, LGR4, PSMC4, DVL1, FZD2, CCDC88C, PSMB10, TNKS, HECW1, SFRP1, WNT3A, FRAT2, LGR5, FZD6, H2BC11, PSMC6, PPP2R5D, PSMC1, FZD5, HDAC1, APC, H2BC21, H2BC9, PSMD13, ASH2L,
PPP2R5A, TERT, PPP2R5E, CBY1, H2AC7, FRAT1, SFRP2, H2AZ1, MYC, CSNK2B, BTRC, PSMD11, BCL9, PSMF1, PSMB5, H2BC12L, YWHAZ, AXIN1, UBB, USP8, WNT4, PSMA2, PSMA8, PSMA5, BCL9L,
GSK3B, H2AB1, PSMD10, CREBBP, TLE2, PPP2R1A, PYGO2, PSMD5, PSMB6, CDC73, CXXC4, FZD1, PSME1, LEF1, KREMEN2, AXIN2, H2BC1, PSMD14, PYGO1, CSNK1E, PSMA7, PIP5K1B, TRRAP, H2BC13, TNKS2,
PPP2CB, SMURF2, PPP2CA, KLHL12, CSNK1A1, H4C1, TLE4, LRP6, WIF1, PSMB11, PSMD2, H2AC4, AKT1, PSMA1, H2AC20, SMARCA4, DACT1, RPS27A, TCF4, SOST, WNT8A, CTNNB1, TCF7L1, H2BC26, ZNRF3,
PSMD9, CSNK2A1, H3-4, LEO1, CUL3, KMT2D, WNT8B, TLE1, PSMD7, MEN1, WNT3, RUVBL1, PSMA6, H2BC15, DKK4, CTBP1, PSMB1, UBA52, FZD4, PSMC5, PSME2, PSMC2, H2BC3, WNT1, PSME3,
LRP5, AMER1, PSMB2, PPP2R1B, LGR6, PSMD6, PSMB7, PSMB4, TLE3, WNT5A, PSMA4, CTNNBIP1, H2AC14, PSMB8, H2BC4, PSMD3, EP300, RSPO1, RSPO4, AKT2, RNF146, PSMD12, PSMD4, PSME4, CAV1,
H2BC12, CSNK1G2, PSMA3, PSMD8, H3C1, USP34, PSMB9, DVL2, RYK, DKK2, PSMB3, RNF43, RSPO2, PSMC3, H2AC6
